Protein kinase N1 (PKN1)
Therapeutic Target Database, literature-reported target

Gene: PKN1
Synonyms: Serine/threonine-protein kinase N1; Serine-threonine protein kinase N; Protein-kinase C-related kinase 1; Protein kinase PKN-alpha; Protein kinase C-like PKN; Protein kinase C-like 1; Protease-activated kinase 1; PRKCL1; PRK1; PKN; PAK1
Class: Kinase
EC number: EC 2.7.11.13
Function: Part of a signaling cascade that begins with the activation of the adrenergic receptor ADRA1B and leads to the activation of MAPK14. Regulates the cytoskeletal network by phosphorylating proteins such as VIM and neurofilament proteins NEFH, NEFL and NEFM, leading to inhibit their polymerization. Phosphorylates 'Ser-575', 'Ser-637' and 'Ser-669' of MAPT/Tau, lowering its ability to bind to microtubules, resulting in disruption of tubulin assembly. Acts as a key coactivator of androgen receptor (ANDR)-dependent transcription, by being recruited to ANDR target genes and specifically mediating phosphorylation of 'Thr-11' of histone H3 (H3T11ph), a specific tag for epigenetic transcriptional activation that promotes demethylation of histone H3 'Lys-9' (H3K9me) by KDM4C/JMJD2C. Phosphorylates HDAC5, HDAC7 and HDAC9, leading to impair their import in the nucleus. Phosphorylates 'Thr-38' of PPP1R14A, 'Ser-159', 'Ser-163' and 'Ser-170' of MARCKS, and GFAP. Able to phosphorylate RPS6 in vitro. PKC-related serine/threonine-protein kinase involved in various processes such as regulation of the intermediate filaments of the actin cytoskeleton, cell migration, tumor cell invasion and transcription regulation.

Drugs by highest clinical status
Investigative: PMID22136433C20 (inhibitor); RKI-1447 (inhibitor)
